Organism: Drosophila melanogaster
Source: FlyEnrichr library GO Biological Process 2018
Set type: genes annotated to a Gene Ontology biological process

Genes (67):
- al (aristaless)
- ap (apterous)
- Bap170 (Brahma associated protein 170kD)
- bowl (brother of odd with entrails limited)
- brm (brahma)
- btd (buttonhead)
- Bx (Beadex)
- C15 (C15)
- Cdk8 (Cyclin-dependent kinase 8)
- CG30456
- CG42674 (uncharacterized protein)
- CG43658 (uncharacterized protein)
- CycC (Cyclin C)
- Cyp18a1 (Cytochrome P450 18a1)
- dally (division abnormally delayed)
- Delta (delta)
- Dll (Distal-less)
- Drak (Death-associated protein kinase related)
- ds (dachsous)
- e(y)3 (enhancer of yellow 3)
- Exn (Ephexin)
- fng (fringe)
- ftz-f1 (ftz transcription factor 1)
- GEFmeso (Guanine nucleotide exchange factor in mesoderm)
- Gug (Grunge)
- hth (homothorax)
- hyx (hyrax)
- kto (kohtalo)
- l(3)psg2 (lethal (3) persistent salivary gland 2)
- lbe (ladybird early)
- lbl (ladybird late)
- Lim1 (LIM homeobox 1)
- Mad (Mothers against dpp)
- Med (Medea)
- mor (moira)
- N (Notch)
- osa (osa)
- Pak (p21-activated kinase)
- Pka-C1 (Protein kinase, cAMP-dependent, catalytic subunit 1)
- polybromo (polybromo)
- Poxn (Pox neuro)
- Pura (Puratrophin-1-like)
- rept (reptin)
- Rho1 (Rho1)
- RhoGAP15B (Rho GTPase activating protein at 15B)
- RhoGAP16F (Rho GTPase activating protein at 16F)
- RhoGAP19D (Rho GTPase activating protein at 19D)
- RhoGAP54D (Rho GTPase activating protein at 54D)
- RhoGAP5A (Rho GTPase activating protein at 5A)
- RhoGAP68F (Rho GTPase activating protein at 68F)
- RhoGAP71E (Rho GTPase activating protein at 71E)
- RhoGAP92B (Rho GTPase activating protein at 92B)
- RhoGEF64C (Rho guanine nucleotide exchange factor at 64C)
- rn (rotund)
- sd (scalloped)
- Ser (Serrate)
- skd (skuld)
- Sos (Son of sevenless)
- Sp1 (Sp1)
- ss (spineless)
- TfAP-2 (Transcription factor AP-2)
- trio (trio)
- tsh (teashirt)
- tsr (twinstar)
- Ubx (Ultrabithorax)
- vg (vestigial)
- wls (wntless)

Gene list: imaginal disc-derived leg morphogenesis (GO:0007480)
